# Cerebral autosomal recessive arteriopathy with subcortical infarcts and leukoencephalopathy

Organism: Homo sapiens
Source: Enrichr library Rare Diseases AutoRIF Gene Lists
Set type: genes associated with a disease
Resource: https://amp.pharm.mssm.edu/geneshot/

Genes (15):
TGFB1 MARCO HTRA1 SERPINE2 CCN2 FURIN CDH6 KCNA5 LTBP1 COL4A1 COL4A2 NOTCH3 FOXC1 MPG ARC
